# Acitretin

Organism: Homo sapiens
Source: Harmonizome dataset HMDB Metabolites of Enzymes
Set type: metabolite
Association: protein-metabolite associations by manual literature curation
Measurement: association by literature curation

Genes (8):
- RBP1 (retinol binding protein 1)
- RARG (retinoic acid receptor gamma)
- RARB (retinoic acid receptor beta)
- RXRG (retinoid X receptor gamma)
- RXRB (retinoid X receptor beta)
- RXRA (retinoid X receptor alpha)
- RARA (retinoic acid receptor alpha)
- CYP26A1 (cytochrome P450 family 26 subfamily A member 1)

Link: http://www.hmdb.ca/metabolites/HMDB14602
